Transcription factor: NR2C1 (nuclear receptor subfamily 2 group C member 1)
Species: Homo sapiens
Database: ChEA3, Enrichr query co-occurrence library
Content: the 300 genes that most often appear with the factor in gene lists submitted for enrichment analysis

Co-occurring genes (298):
NCOA3, EGR1, PXDN, BHLHE40, PDPK1, CTDSP2, NR3C1, JUN, COLEC11, PIGU, HOOK2, TRAF3, SMAD3, LRIG1, PIK3R1, AURKB, PKN1, CELSR1, HHAT, FLNB, CHEK2, POLR1G, ITM2C, BCL6, DDR2,
PRNP, PITRM1, CITED2, TIA1, PTP4A3, FANCA, HNRNPU, RORA, DDIT4, TCF7L2, ABCA1, DUSP12, TXNIP, GNPDA1, KLF6, ARID5B, NFIA, GADD45B, LUC7L3, MYC, DMTF1, NFIB, CHD9, EFNA2, ZFP36L1,
PRKCSH, SOX4, NEDD4L, RREB1, WSB1, KAT2B, STAT1, DLEC1, HBP1, LIMA1, VEGFA, SMARCA2, LPIN1, FOXO1, PNISR, SLC38A2, ITGA6, CREB1, HOOK1, FEM1C, FOXO3, MDM4, IL6ST, NR1D2, STAT3,
KDM5B, IVNS1ABP, FOXP1, FOS, TGIF1, SMAD7, RBMS1, FOSL2, DNPEP, RARA, EPRS1, ZFHX3, IRF1, ATF3, CHD7, TCF12, PRP4K, HIF1A, MLF2, MBNL1, RUNX1, LCOR, DST, KLF9, NCOR2,
CDKN1A, MELTF, TMPO, TPM1, MTSS1, HOOK3, OGT, HIVEP2, DUSP6, EGFR, GATD3, PLPPR3, MRTFA, FGD6, ZMIZ1, POLR1B, ID3, ATXN1, CHD6, JARID2, NR2C2, SPAG9, LPP, BRCA1, DHX8,
MAP4K5, CUX1, NRIP1, ZMYM2, ID2, TSC22D1, TRIO, HECA, PDE4DIP, MCM2, GADD45A, NR2F2, B3GNT2, DDX17, SVIL, CAMK2D, SGK3, ZMYND8, KLHL24, ADD3, ELF2, TINAGL1, APP, EPAS1, NAP1L1,
CCND1, SRSF11, KLF4, FYN, ETS2, NR4A1, LBR, CELF2, SP3, BACH2, CDK6, NAV2, BMAL1, BCLAF1, SGK1, KLF10, ELK3, SERPINB8, MLLT10, TGFBR2, MDM2, BPTF, PFKFB3, TBL1XR1, BCL11A,
MSI2, RGS2, NFE2L2, ETS1, MEF2C, CD44, MYO1B, ANK3, CBLB, TLE1, PCDHB16, ARID2, PDCD4, CD47, GLS2, FNBP4, CDK1, SRSF1, ZBTB20, ZEB2, NFAT5, NRP1, PGF, IRF2BP2, AKAP12,
BTG1, MMD, CXCR4, LRRFIP1, DNMT3A, SMAD4, ABLIM1, CLK4, NCOA2, CFLAR, RBPJ, NKTR, AHR, SRCAP, RXRA, FZD9, ACTN1, TRIB1, RBM39, NR4A2, GTF2I, KLF3, PHIP, PITPNC1, POU2F1,
ATP1B1, CREBZF, SREBF1, CCNT2, NLRP6, SLC25A37, SMIM29, MBNL2, SATB1, PBX1, PHF3, MEF2A, IFNGR1, PTEN, DPYSL2, KLF12, CHPT1, SLC2A1, ITPR2, NFIX, ATM, OSBPL8, MAX, CAPN2, PLPP3,
FNDC3A, SMAD2, CEMIP2, ELK4, FGFR1, SORL1, GDF15, SYNE2, DAPK1, PBX3, MACF1, PTP4A2, CLIC4, IGF1R, SOCS2, NR1D1, RBM25, PLK2, ZEB1, GSE1, MTF2, IRS2, CADM1, CTNNB1, NFKBIA,
EXT1, ARHGAP18, IRS1, N4BP2L2, TEAD1, ANKRD10, ESR1, ZHX2, MTA3, MXI1, NFKB1, CISD2, CCNG2, INSR, UTRN, TOB1, FADS1, NAMPT, LONP1, BCAR3, SASH1, AHI1, JMJD1C
